fructose-1,6-bisphosphatase deficiency
Saccharomyces cerevisiae S288C, Alliance of Genome Resources disease annotations

A carbohydrate metabolic disorder that has material basis in a deficiency of fructose-1,6-bisphosphatase resulting in hypoglycemia and metabolic acidosis on fasting due to insufficient fructose bisphosphatase for gluconeogenesis.

Identifier: DOID:5204
Synonyms: autosomal recessive fructose 1,6-diphosphatase deficiency; Baker-Winegrad disease; FBP1D; fructose-1,6-bisphosphatase deficiencies; fructose-1,6-diphosphatase deficiencies; fructose-1,6-diphosphatase deficiency
Parent terms: is a carbohydrate metabolic disorder; is a Fructose Metabolism, Inborn Errors
Evidence codes: IEA electronic annotation

Associated genes (1):
- FBP1 (fructose 1,6-bisphosphate 1-phosphatase): implicated via orthology, IEA based on FBP1 (Hsa)
